# actin severing activator activity

Organism: Xenopus tropicalis
Source: Gene Ontology annotations
Aspect: molecular function
Evidence codes: ISS sequence or structural similarity

Binds to and increases the activity of a actin severing protein.

Genes annotated directly (1):
- wdr1 (WD repeat domain 1): enables, ISS

Identifier: GO:0000513
Parent terms: is a molecular function activator activity
